# GABPA (GA binding protein transcription factor subunit alpha)

Organism: Homo sapiens
Source: ChEA3 tissue library, prostate
Content: genes co-expressed with the factor in samples of this tissue

Co-expressed genes (300):
RAD21, HSPA13, PDCL, NUDT21, RPRD1A, TRIM37, CUL5, DENR, XRN2, BTBD1, PI4K2B, AASDHPPT, TWF1, FAM76B, TRIQK, OSGIN2, ETNK1, YES1, TMEM123, TMX3, ZHX1, ZFP91, AP5M1, PHF6, ZNF24,
SNX16, EXOC5, DPY19L4, BAG4, SOCS4, MZT1, CCDC43, ZNF146, NFYB, ZBTB6, UBA2, SINHCAF, RBM27, POLR2M, DHX40, RLIG1, NAA30, TAF2, HPS3, PAXBP1, LMBRD2, RPAP3, PPP2R5E, METTL4, ETAA1,
ZBTB26, NBN, TRAPPC6B, SNX10, SUZ12, RBM12, CUL4B, ANKIB1, INTS2, RRN3, RHOT1, GOLT1B, PAIP1, RAD54B, SCYL2, SMARCA5, RIMOC1, TMEM263, WASF1, FBXW11, SMAD5, ATF1, CTDSPL2, IMPACT, ZBTB41,
C21orf91, NEDD1, SET, SLC25A46, POT1, SMARCAD1, MIER3, TMPO, CGGBP1, MIB1, SPIN4, TMEM64, BMI1, AP1S2, HIF1A, PAPOLA, ATL3, CAND1, CEP20, ZNF664, CLNS1A, API5, ZNF92, EIF3E, TCEA1,
ELMOD2, MATR3, DCUN1D1, AGPAT5, COX11, CCNT1, LMAN1, TWSG1, NMD3, PRKAA1, BRMS1L, GNPDA2, MTNAP1, RAP2A, C18orf54, LMBR1, CDC50A, ARMC1, U2SURP, PPP1CC, XPO1, CSNK2A1, ARPP19, ZNF770, THAP12,
UHMK1, NIPA1, SOCS6, C2CD5, TAF9B, CNIH1, FUBP3, LIG4, OSBPL8, KRR1, RAB8B, ZFAND1, NEMP1, ELP1, CDC40, VAPA, MRPS30, NAA50, SPAST, HAUS6, TVP23B, CD2AP, MINPP1, LYPLA1, TMED2,
SELENOI, EIF1AX, FAM199X, PCNP, GAS2L3, ALKBH8, ECT2, TOM1L1, POLR3F, ACTR2, BZW1, BBS10, CCT8, HNRNPC, CCDC77, ATAD1, PCMTD2, NUP58, TOMM70, RB1, FANCM, PRKCI, SENP1, SUPT16H, PTPN11,
GPR180, CRNKL1, SRPK1, OPA1, GXYLT1, RMP64, ATP13A3, CDC27, TTC33, AP1AR, CHMP5, ARL6IP1, WDR36, PPP4R3A, CAAP1, HPRT1, LEMD3, NCBP2, MIS18A, ZFR, DDX50, CHIC1, TTK, RECQL, RANBP6,
UTP23, FXR1, SNX14, ZNF845, LYSMD3, IMPA1, ACBD3, ZBTB33, NEK7, ZFP1, SPIRE1, NUDCD1, KIF11, UBE2G1, LCORL, MRPL19, CBFB, RC3H2, RNMT, PTAR1, ACTL6A, SEPTIN7, TMX1, SPTSSA, GNA13,
HMGN1, ZNF443, CARNMT1, APPL1, ASPM, HACD2, YEATS4, H2AZ2, FKTN, G2E3, PPP3R1, MAPRE1, TOPBP1, DESI2, VEZT, ABCE1, CTNNAL1, DUS4L, SLC39A9, ALG10, PRKAR1A, CHM, MED1, TOP2A, SRP54,
FBXO45, CLTC, NFXL1, NFYA, INTS13, WASHC4, CNOT8, FOXN2, DEK, ADNP2, PALS1, SUMO2, JADE3, OBI1, PLEKHF2, SKA2, INTS8, ASB7, NUP107, PTBP3, GALNT1, SLC38A1, CPD, SLC25A40, CHUK,
UTP18, TRMT5, GPN3, PFN2, MIS18BP1, RPS6KB1, OSTCP1, PPP4R3B, PPP4R2, PRELID3B, TIPRL, ALG10B, BORA, NUP205, MGME1, PIGN, ERI2, PANK3, AGTPBP1, TRAPPC8, SS18, STYX, CYRIB, MMGT1, LIN9
